ribosomal large subunit assembly (GO:0000027)
Mus musculus, miEAA, GO Annotations indirect mature

microRNAs (19):
mmu-miR-1192, mmu-miR-129-5p, mmu-miR-26a-5p, mmu-miR-290a-5p, mmu-miR-292a-5p, mmu-miR-3074-1-3p, mmu-miR-324-3p, mmu-miR-329-3p, mmu-miR-362-3p, mmu-miR-466f-3p, mmu-miR-466i-3p, mmu-miR-466q, mmu-miR-467f, mmu-miR-495-3p, mmu-miR-5101, mmu-miR-669c-3p, mmu-miR-669e-3p, mmu-miR-7013-3p, mmu-miR-7078-3p
